GO term: mannose-1-phosphate guanylyltransferase (GDP) activity
Species: Saccharomyces cerevisiae S288C
Database: Gene Ontology annotations
Description: Catalysis of the reaction: alpha-D-mannose 1-phosphate + GDP + H+ = GDP-alpha-D-mannose + phosphate.
Identifier: GO:0008928
Synonyms: GDP:mannose-1-phosphate guanylyltransferase activity
Parent terms: is a guanylyltransferase activity
Aspect: molecular function
Evidence codes: RCA reviewed computational analysis

Genes annotated directly (1):
- PSA1 (mannose-1-phosphate guanylyltransferase): enables, RCA (part of mannose metabolic process; occurs in cytosol; has input hydron; has input GDP(3-); has input alpha-D-mannose 1-phosphate(2-))
